Organism: Homo sapiens
Source: Probes & Drugs

Targets (4):
- BIRC2 (baculoviral IAP repeat containing 2): biochemical pActivity 7.1
- BIRC3 (baculoviral IAP repeat containing 3): biochemical pActivity 6.75
- BIRC7 (baculoviral IAP repeat containing 7): covalent; biochemical pActivity 6.32
- XIAP (X-linked inhibitor of apoptosis): biochemical pActivity 6.19

Compound: PD224757
